Organism: Homo sapiens
Source: Enrichr library Rummagene signatures
Set type: gene sets mined from supplementary tables of open-access papers
Resource: https://rummagene.com/

Labelled down (188):
ABCA9 ABCB5 ABHD12B ANKRD27 ANKRD44 ANLN APC APOBEC3B APOBEC3D APOBEC3F APOBEC3G APOBEC3H APOLD1 AQP2 ARHGAP28 ARHGAP31 ARID3B ASIP ASRGL1 ATP12A ATP1A3 BCL2A1 BCOR BHLHE41 BIRC7
BNIP3L BRCA2 C1S CACNA1D CACNA1H CAMKK1 CAPN3 CARNMT1 CCND1 CEACAM1 CEACAM5 CEACAM6 CEACAM7 CFAP61 CHRNB2 CIT CNDP1 COL6A2 CRY1 CSPG4 CYGB DAAM1 DCT DDI2 DNER
DOCK10 DPEP1 DTNB E2F8 ELFN2 EML4 EMP1 ESCO1 ETS1 FAM174B FCGR2A FEN1 FGF14 FSTL1 GAB2 GAB4 GBA1 GBX2 GCNT2 GDPD5 GEM GHR GIT2 GPC5 GRK3
GYPC HAGHL HAPLN3 HEG1 HES1 HK2 HOXC13 HPDL HSPA12A IL1RAP ISG20 KCNAB2 KLHL6 LDB3 LDHA LPL LRCH1 LRRC8B MAST4 MET MFAP2 MINDY2 MITF MNDA MYCBP2
MYH10 MYO1E NFIB NPM1 NRG3 NTAN1 OPN5 ORC1 OTUD7B P2RX7 PER2 PER3 PERM1 PGAM1 PGAM4 PHACTR3 PHYHIP PI15 PLEKHF2 PLP1 PLSCR1 PODN PPARGC1A PPARGC1B PPEF1
PPFIBP2 PPP1R3B PPY PRELID2 PSG1 PSG3 PSG4 PSG6 PSG7 PSG8 PSG9 PTGDS PTPN3 PYHIN1 RBM24 RFPL1 RFPL2 RFPL3 RFPL4A RFPL4AL1 RGS20 RHEBL1 RMND5A RXRG SCN5A
SEMA6A SEMA7A SH3PXD2B SHB SHTN1 SLC37A2 SLC43A3 SLC5A4 SLC7A2 SNAI2 SRRD ST6GAL1 STOM SULT1C2 SYT5 TAF4B TENT5C TEX30 TFEB TLCD4 TMCC3 TNS3 TOE1 TPCN2 TRIM63
TRIM9 TRPM1 TTC39A TTC39B TTPAL UBAP1L UBE2B UCN2 UPP1 VGF WDFY1 ZFYVE16 ZNF438

Gene list: PMC4595011-pgen.1005555.s002.xlsx-MITF DOWN In 30kb-Gene Name
Study: PMC4595011
